# regulation of protein localization to cell cortex (GO:1904776)

Organism: Drosophila melanogaster
Source: FlyEnrichr library GO Biological Process GeneRIF Predicted zscore
Set type: genes predicted for the term from their co-expression with genes already linked to it

Genes (14):
- Spc105R (Spc105-related)
- kuz (kuzbanian)
- Cul4 (Cullin 4)
- Vang (Van Gogh)
- vimar (visceral mesodermal armadillo-repeats)
- pds5 (precocious dissociation of sisters 5)
- Klp61F (Kinesin-like protein at 61F)
- Sym (Symplekin)
- SMC1 (Structural maintenance of chromosomes 1)
- Map205 (Microtubule-associated protein 205)
- Nup154 (Nucleoporin 154kD)
- emb (embargoed)
- Ge-1 (Ge-1)
- Pak3 (Pak3)
